Organism: Rattus norvegicus
Source: Gene Ontology annotations
Aspect: molecular function
Evidence codes: ISO sequence orthology

Genes annotated directly (1):
- Nnmt: enables, ISO

GO term: nicotinamide N-methyltransferase activity
Catalysis of the reaction: S-adenosyl-L-methionine(1+) + nicotinamide = 1-methylnicotinamide + S-adenosyl-L-homocysteine.
Identifier: GO:0008112
Parent terms: is a N-methyltransferase activity; is a S-adenosylmethionine-dependent methyltransferase activity
